GO term: mitogen-activated protein kinase p38 binding
Species: Homo sapiens
Database: Gene Ontology annotations
Description: Binding to mitogen-activated protein kinase p38, an enzyme that catalyzes the transfer of phosphate from ATP to hydroxyl side chains on proteins in response to mitogen activation.
Identifier: GO:0048273
Synonyms: MAPK p38 binding
Parent terms: is a mitogen-activated protein kinase binding
Aspect: molecular function
Evidence codes: EXP inferred from experiment; IDA direct assay; IEA electronic annotation; IPI physical interaction; ISS sequence or structural similarity; NAS non-traceable author statement

Genes annotated directly (7):
- DUSP10 (dual specificity phosphatase 10): enables, IPI with MAPK14 PMID:10391943
- MAPK14 (mitogen-activated protein kinase 14): enables, IPI with MAP2K6 PMID:11035004
- DUSP16 (dual specificity phosphatase 16): enables, IDA PMID:11489891
- MAP2K4 (mitogen-activated protein kinase kinase 4): enables, EXP (has input MAPK14) PMID:29276882
- TAB1 (TGF-beta activated kinase 1 (MAP3K7) binding protein 1): enables, IEA
- PRMT1 (protein arginine methyltransferase 1): enables, IPI with MAPK14 PMID:23483889
- NFATC1 (nuclear factor of activated T cells 1): enables, ISS

Complexes and other annotated entities (1):
- Interleukin-25 receptor-ligand complex: enables, NAS PMID:30738055
